Organism: Canis lupus familiaris
Source: Gene Ontology annotations
Aspect: biological process
Evidence codes: IEA electronic annotation

Genes annotated directly (1):
- PTPRC (protein tyrosine phosphatase receptor type C): involved in, IEA

Further genes annotated to more specific terms (15):
BCL10 CARD11 CCR7 CD28 CD86 IKBKG NECTIN2 NFAM1 PRKCH PRKD2 PVR RAB29 STAP1 TESPA1 TRAT1

GO term: positive regulation of antigen receptor-mediated signaling pathway
Any process that activates or increases the frequency, rate or extent of signaling pathways initiated by the cross-linking of an antigen receptor on a B- or T cell.
Identifier: GO:0050857
Synonyms: positive regulation of antigen receptor mediated signalling pathway; up regulation of antigen receptor-mediated signaling pathway; up-regulation of antigen receptor-mediated signaling pathway; upregulation of antigen receptor-mediated signaling pathway
Parent terms: is a positive regulation of signal transduction; is a positive regulation of immune response; is a regulation of antigen receptor-mediated signaling pathway
Regulates: positively regulates antigen receptor-mediated signaling pathway
Child terms with annotated genes: positive regulation of B cell receptor signaling pathway (3); positive regulation of T cell receptor signaling pathway (12)
